Organism: Caenorhabditis elegans
Source: Alliance of Genome Resources disease annotations
Evidence codes: IEA electronic annotation

Associated genes (1):
- ZK1067.4 (Transmembrane protein 151 homolog): implicated via orthology, IEA based on TMEM151A (Hsa)

Disease: episodic kinesigenic dyskinesia 3
A dystonia characterized by dystonia, chorea, athetosis, and other hyperkinetic movements that has material basis in heterozygous mutation in the TMEM151A gene on chromosome 11q13.
Identifier: DOID:0060944
Synonyms: EKD3; TMEM151A-RELATED CONDITION
Parent terms: is a autosomal dominant disease; is a dystonia
